Organism: Rattus norvegicus
Source: Gene Ontology annotations
Aspect: biological process
Evidence codes: IEA electronic annotation; ISO sequence orthology

Genes annotated directly (3):
- Kpna2 (karyopherin subunit alpha 2): acts upstream of or within, ISO | involved in, IEA
- Kpna2l1 (karyopherin subunit alpha 2 like 1): acts upstream of or within, ISO | involved in, IEA
- Kpna6 (karyopherin subunit alpha 6): acts upstream of or within, ISO

GO term: entry of viral genome into host nucleus through nuclear pore complex via importin
Viral penetration into the host nucleus where the viral genome passes through the nuclear pore complex (NPC) using the cellular importin transport machinery.
Identifier: GO:0075506
Synonyms: entry of viral genome into host nucleus via cellular importin transport through the nuclear pore complex
Parent terms: is a viral penetration into host nucleus
